development of secondary sexual characteristics
Mus musculus, miEAA, miRPathDB GO Biological process mature

microRNAs (12):
- mmu-miR-135a-5p
- mmu-miR-135b-5p
- mmu-miR-23a-3p
- mmu-miR-23b-3p
- mmu-miR-34a-5p
- mmu-miR-34c-5p
- mmu-miR-449a-5p
- mmu-miR-449b
- mmu-miR-449c-5p
- mmu-miR-511-5p
- mmu-miR-532-5p
- mmu-miR-582-5p
